# lipid transfer activity

Organism: Gallus gallus
Source: Gene Ontology annotations
Aspect: molecular function
Evidence codes: IBA biological aspect of ancestor; IEA electronic annotation

Removes a lipid from a membrane or a monolayer lipid particle, transports it through the aqueous phase while protected in a hydrophobic pocket, and brings it to an acceptor membrane or lipid particle. This results in intermembrane transfer of lipids.

Genes annotated directly (3):
- CIDEC (cell death inducing DFFA like effector c): enables, IBA
- CIDEA (cell death-inducing DFFA-like effector a): enables, IBA; IEA
- TTPA (alpha tocopherol transfer protein): enables, IBA; IEA

Genes annotated directly: enables, IEA (13):
- CPTP (ceramide-1-phosphate transfer protein)
- MTTPL (microsomal triglyceride transfer protein-like)
- FABP1 (fatty acid binding protein 1)
- UHRF1BP1L (UHRF1 binding protein 1 like)
- MTTP (microsomal triglyceride transfer protein)
- OSBPL6 (oxysterol binding protein like 6)
- PDZD8 (PDZ domain containing 8)
- OSBPL7 (oxysterol binding protein like 7)
- OSBPL10 (oxysterol binding protein like 10)
- OSBPL3 (oxysterol binding protein like 3)
- GLTP (glycolipid transfer protein)
- ATG2A (autophagy related 2A)
- PLEKHA8 (pleckstrin homology domain containing A8)

Further genes annotated to more specific terms (50):
ABCA1 ABCA3 ABCG1 ABCG5 ABCG8 APOA1 APOA4 APOA5 APOB ARV1 C2CD2L CERT1 CETP ESYT1 GRAMD1B GRAMD1C LOC112532644 NPC1 OSBP OSBPL11 OSBPL2 OSBPL5 OSBPL8 OSBPL9 PHETA1
PHETA2 PITPNA PITPNB PITPNC1 PITPNC1L PITPNM1 PITPNM2 PITPNM3 PLEKHJ1 PLTP PRELID1 PRELID3A PRELID3B SCP2 STAR STARD3 STARD3NL STARD5 TMEM63B TNFAIP8L3 TRIAP1 VAT1 VPS13A VPS13C VPS13D

Identifier: GO:0120013
Synonyms: intermembrane lipid transfer activity
Parent terms: is a transporter activity; is a lipid carrier activity
Child terms with annotated genes: phosphatidylinositol transfer activity (11); glycolipid transfer activity (2); phospholipid transfer activity (24); sterol transfer activity (22); sphingolipid transfer activity (7); diacylglyceride transfer activity (1); lipid exchange activity (5)
